Organism: Homo sapiens
Source: miEAA, miRTarBase mature

microRNAs (4):
hsa-miR-1226-3p, hsa-miR-16-5p, hsa-miR-15b-5p, hsa-miR-92a-3p

microRNA set: EDC4
